Organism: Rattus norvegicus
Source: Rat Genome Database disease ontology annotations
Evidence codes: ISO sequence orthology

Genes annotated directly (1):
- Pex14 (peroxisomal biogenesis factor 14): ISO from ClinVar PMID:15146459

Disease: Peroxisome Biogenesis Disorder, Complementation Group K
Identifier: DOID:9006158
Parent terms: is a peroxisomal biogenesis disorder
